microRNA set: Glucuronidation
Species: Mus musculus
Database: miEAA, miRPathDB WikiPathways mature

microRNAs (1):
mmu-miR-5123
